microRNA set: NONMMUG002082
Species: Mus musculus
Database: miEAA, NPInter mature

microRNAs (3):
- mmu-miR-431-5p
- mmu-miR-217-5p
- mmu-miR-324-5p
